negative regulation of phosphatidylcholine catabolic process
Homo sapiens, Gene Ontology annotations

Any process that decreases the rate, frequency or extent of phosphatidylcholine catabolism. Phosphatidylcholine catabolic processes are the chemical reactions and pathways resulting in the breakdown of phosphatidylcholines, any of a class of glycerophospholipids in which the phosphatidyl group is esterified to the hydroxyl group of choline.

Identifier: GO:0010900
Parent terms: is a regulation of phosphatidylcholine catabolic process; is a negative regulation of lipid catabolic process; is a negative regulation of phospholipid metabolic process
Regulates: negatively regulates phosphatidylcholine catabolic process
Aspect: biological process
Evidence codes: IDA direct assay

Genes annotated directly (1):
- APOC1 (apolipoprotein C1): involved in, IDA PMID:2302419
